# Osteomalacia

Organism: Homo sapiens
Source: Enrichr library DisGeNET
Set type: genes associated with a disease
Resource: https://www.disgenet.org

Genes (32):
- FGF2 (fibroblast growth factor 2)
- RNU4ATAC (RNA, U4atac small nuclear)
- TNFSF11 (TNF superfamily member 11)
- TGFB1 (transforming growth factor beta 1)
- DMP1 (dentin matrix acidic phosphoprotein 1)
- SLC4A1 (solute carrier family 4 member 1 (Diego blood group))
- MEPE (matrix extracellular phosphoglycoprotein)
- FGF7 (fibroblast growth factor 7)
- PHEX (phosphate regulating endopeptidase X-linked)
- AP2S1 (adaptor related protein complex 2 subunit sigma 1)
- OCRL (OCRL inositol polyphosphate-5-phosphatase)
- RGN (regucalcin)
- SLC34A3 (solute carrier family 34 member 3)
- FGF23 (fibroblast growth factor 23)
- FGFR1 (fibroblast growth factor receptor 1)
- ADAMTS2 (ADAM metallopeptidase with thrombospondin type 1 motif 2)
- PTH (parathyroid hormone)
- ANTXR2 (ANTXR cell adhesion molecule 2)
- ENPP1 (ectonucleotide pyrophosphatase/phosphodiesterase 1)
- SLC2A2 (solute carrier family 2 member 2)
- ALPL (alkaline phosphatase, biomineralization associated)
- LRP2 (LDL receptor related protein 2)
- GNAS (GNAS complex locus)
- SFRP4 (secreted frizzled related protein 4)
- VDR (vitamin D receptor)
- CLCN5 (Cl-/H+ antiporter 5)
- ATP7B (ATPase copper transporting beta)
- CYP24A1 (cytochrome P450 family 24 subfamily A member 1)
- FAM20C (FAM20C golgi associated secretory pathway kinase)
- AVPR2 (arginine vasopressin receptor 2)
- RAPGEF5 (Rap guanine nucleotide exchange factor 5)
- ATP7A (ATPase copper transporting alpha)
